# Luminal cell, Milk

Organism: Homo sapiens
Source: CellMarker 2.0
Tissue: Milk
Condition: normal

Marker genes (3):
- KRT19 (keratin 19): experiment (PMID 35377806)
- KRT18 (keratin 18): experiment (PMID 35377806)
- EPCAM (epithelial cell adhesion molecule): experiment (PMID 35377806)

Cell Ontology: CL:0002235
Papers: Cellular and transcriptional diversity over the course of human lactation. Proceedings of the National Academy of Sciences of the United States of America 2022 (PMID 35377806)
